Set: MP:0006358 absent pinna reflex
Species: Mus musculus
Database: Enrichr library MGI Mammalian Phenotype 2017
Set type: genes associated with a phenotype

Genes (51):
Agap1, Ap2a2, Atp2b2, Atp6v0a4, Cacna1d, Casp3, Cdh23, Emx2, Espn, Fbxo11, Fgf3, Foxi1, Gfi1, Gjb6, Gpr152, Gpsm2, Ildr1, Isl1, KCNE1B, Kcnj10, Kcnq1, Lmx1a, Mcph1, Mir96, Mitf,
Mkks, Myo15a, Myo6, Myo7a, Ocm, Otof, Otog, Pou4f3, Ptprq, Rasal2, Rdx, Sall4, Scn8a, Setd5, Six1, Slc12a7, Slc20a2, Slc25a21, Slc26a4, Spns2, Sun1, Tfap2a, Tram2, Ush1c, Wdr47,
Zfp719
